# kainic acid

Organism: Homo sapiens
Source: DrugCentral

Targets (10):
- ADORA3 (adenosine A3 receptor): pIC50 7.11; gpcr
- GRIA1 (glutamate ionotropic receptor AMPA type subunit 1): pKi 5.13; ion channel
- GRIA2 (glutamate ionotropic receptor AMPA type subunit 2): pKi 4.91; ion channel
- GRIA3 (glutamate ionotropic receptor AMPA type subunit 3): pKi 5.58; ion channel
- GRIA4 (glutamate ionotropic receptor AMPA type subunit 4): pKi 5.77; ion channel
- GRIK1 (glutamate ionotropic receptor kainate type subunit 1): pKi 6.75; ion channel
- GRIK2 (glutamate ionotropic receptor kainate type subunit 2): pKi 7.49; ion channel
- GRIK3 (glutamate ionotropic receptor kainate type subunit 3): pKi 8; ion channel
- GRIK4 (glutamate ionotropic receptor kainate type subunit 4): pKi 8.64; ion channel
- GRIK5 (glutamate ionotropic receptor kainate type subunit 5): pKi 8.1; ion channel
